Insulin signaling in adipocytes normal condition
Homo sapiens, Harmonizome dataset WikiPathways Pathways 2024

Link: https://www.wikipathways.org/pathways/WP3634.html
Set type: pathway
Association: protein-pathway associations from curated pathways
Measurement: association by literature curation

Genes (8):
SLC2A4 INSR RPS6 AKT2 TBC1D4 IRS1 MTOR RPS6KB1
